Organism: Canis lupus familiaris
Source: Gene Ontology annotations
Aspect: biological process
Evidence codes: IEA electronic annotation

Genes annotated directly (1):
- ZCCHC8 (zinc finger CCHC-type containing 8): involved in, IEA

GO term: co-transcriptional lncRNA 3' end processing, cleavage and polyadenylation pathway
Any process involved in transcription termination-coupled 3' processing of RNA polymerase II lncRNA transcripts by the 3' end cleavage and addition of a poly(A) tail.
Identifier: GO:0180034
Parent terms: is a co-transcriptional RNA 3'-end processing, cleavage and polyadenylation pathway; is a lncRNA processing
